# BORCS8-MEF2B (BORCS8-MEF2B readthrough)

Organism: Homo sapiens
Source: ChEA3 tissue library, brain
Content: genes co-expressed with the factor in samples of this tissue

Co-expressed genes (300):
BAK1P1, KIF17, AK8, TK1, UQCRC1, MCM5, AC118758.1, ABCF3, E2F1, RP11-23F23.3, C1orf74, RANGAP1, TMEM115, ELF4, BYSL, RP11-640N20.6, GALE, KRT20, GTF3C5, RP11-61D1.3, CBX1P5, THSD4, VPS26B, BSG, P4HB,
FNTB, PRKCSH, LINC00265-2P, TFIP11, LASP1, TMEM109, ACTN4, TNS2, RP11-115A15.2, RP11-757H14.2, CALR, PPIB, MSN, SEC61A1, RP1-48J14.1, FBH1, RP11-218E15.1, COQ9, SLC3A2, KRTAP13-4, GANAB, DNAAF5, GAPDHP31, ZYX, MEF2B,
DDX39A, DCHS1, NIBAN2, RHOC, TLN1, PGS1, RP11-18B16.1, SLC4A2, APEH, TRIM28, PIEZO1, RAVER1, ITGA5, TAGLN2, SLC39A7, ECE1, PLOD1, LAMB2, HDLBP, ARHGDIA, RP11-435P24.2, TGFB1, NUDT18, CAPN2, FLNA,
MYOF, FXYD5, SELENON, TSSK5P, VAT1, PKM, SCARF2, MAGED1, TUBB4B, MYH9, EHBP1L1, VN2R19P, FKBP10, PLXNB2, LGALS1, LOXL2, CLIC4, ENG, FTSJ1, IFT70A, TCIRG1, WDR1, CAVIN1, FLNC, EHD2,
IRAK1, NHP2, EFEMP2, S100A16, PTTG1IP, PSEN2, ANXA1, EMP3, PFKL, PDIA3, PFN1, CNOT12, GJD3, EIF4G1, GRN, PLP2, RFT1, RRBP1, FURIN, LLGL1, SCUBE1, HMGCL, RAB1B, COPZ2, SBNO2,
ITPR3, ITGB1, DDX11, NDOR1, AC093838.4, TPM4, ITGA3, MMP2, ACADVL, S100A11, VN1R17P, SHC1, GSTP1, OSTCP4, LAPTM4A, SLC39A13, CHPF2, IGFBP6, COL6A2, RAB5C, GAPDH, TIMP2, RELA, HLA-DPB1, S100A6,
ZNF863P, CHPF, RP5-877J2.1, WDR6, LGALS3BP, ISY1-RAB43, TGFBR2, LAMA5, PVR, BMP1, STRN4, KIRREL1, XXBAC-B476C20.10, RP11-454K7.2, SQOR, ERF, LAMB1, FOXL1, ANAPC2, MYL6, AC008746.9, PLEC, PDLIM7, OR7E55P, ARFGAP1,
CTB-60B18.22, EEF1D, AKT1, ABCD1, MVP, FSTL1, TTYH3, ITGB3, CDC42EP1, COPG1, GPAA1, LOXL1, CD151, VIM, CYBA, TIMP1, SQSTM1, RUSF1, DELE1, AGRN, HNRNPL, MAN1B1, SLC12A4, CTSL, MAN2B1,
DUXA, UBA1, GALNT2, NT5E, PKN1, CSPG4, SMTN, MMP14, ACTG1P1, RIC8A, RHOA, NT5DC2, GPX4, ELMOD3, MT2A, IQGAP1, CCAR2, ABHD16B, CAPG, G6PD, SEPTIN9, CCT7, TBC1D2, RPL39, FLNB,
LAMP1, C22orf15, GNAI2, MYO1C, LTBP3, PTK7, NFE2L1, CAPZB, SENP3, TXNDC5, ANO10, MAZ, KRT17P4, TRAF7, NDST1, NUCB1, PMPCA, CGB7, AL109927.1, HLA-A, PRRC2A, PDGFRB, TEKTIP1, MAF1, CAVIN3,
TSPO, ZNF865, CD109, LRRC59, CTC-398G3.1, TAF6, PPAN-P2RY11, KCNK13, RP11-361M10.4, OLFML2B, SF3A2, INTS1, EXOC7, ANKRD52, LMF2, HSPG2, AP2M1, NACC1, STIP1, CTSD, RPS2P5, ADAM15, ASF1B, FBN1, HEG1,
PXN, NRM, CAP1, LRRC32, COL6A1, PROSER2, CAV1, TMEM259, TMEM171, U2AF2, CAPN1, SLC7A5, EVC, COL7A1, AADACP1, SERPINH1, ZBTB7B, HCG4P7, BAK1, SCAF1, MLEC, AOC3, CALU, BAG6, LAMC1
